Organism: Mus musculus
Source: Alliance of Genome Resources disease annotations
Evidence codes: IEA electronic annotation

Associated genes (28):
- Adcyap1 (adenylate cyclase activating polypeptide 1): marker via orthology, IEA based on Adcyap1 (Rno)
- Adcyap1r1 (adenylate cyclase activating polypeptide 1 receptor 1): marker via orthology, IEA based on Adcyap1r1 (Rno)
- Bdnf (brain derived neurotrophic factor): implicated via orthology, IEA based on Bdnf (Rno)
- Cat (catalase): marker via orthology, IEA based on Cat (Rno)
- Csf3 (colony stimulating factor 3 (granulocyte)): marker via orthology, IEA based on Csf3 (Rno)
- Cx3cl1 (C-X3-C motif chemokine ligand 1): marker via orthology, IEA based on Cx3cl1 (Rno)
- Cx3cr1 (C-X3-C motif chemokine receptor 1): marker via orthology, IEA based on Cx3cr1 (Rno)
- Esr2 (estrogen receptor 2 (beta)): marker via orthology, IEA based on Esr2 (Rno)
- Il18 (interleukin 18): marker via orthology, IEA based on Il18 (Rno)
- Il1b (interleukin 1 beta): marker via orthology, IEA based on Il1b (Rno)
- Il2 (interleukin 2): implicated via orthology, IEA based on Il2 (Rno)
- Il4 (interleukin 4): marker via orthology, IEA based on Il4 (Rno)
- Kdr (kinase insert domain protein receptor): implicated via orthology, IEA based on Kdr (Rno)
- Lta (lymphotoxin A): marker via orthology, IEA based on Lta (Rno)
- Mif (macrophage migration inhibitory factor (glycosylation-inhibiting factor)): marker via orthology, IEA based on Mif (Rno)
- Mpo (myeloperoxidase): marker via orthology, IEA based on Mpo (Rno)
- Muc2 (mucin 2): marker via orthology, IEA based on MUC2 (Hsa)
- Muc5ac (mucin 5, subtypes A and C, tracheobronchial/gastric): marker via orthology, IEA based on MUC5AC (Hsa)
- Ngf (nerve growth factor): implicated via orthology, IEA based on Ngf (Rno)
- Ngfr (nerve growth factor receptor (TNFR superfamily, member 16)): marker via orthology, IEA based on Ngfr (Rno)
- Ptger4 (prostaglandin E receptor 4 (subtype EP4)): implicated via orthology, IEA based on Ptger4 (Rno)
- Ptgs2 (prostaglandin-endoperoxide synthase 2): implicated via orthology, IEA based on Ptgs2 (Rno)
- Sod1 (superoxide dismutase 1, soluble): marker via orthology, IEA based on Sod1 (Rno)
- Sod2 (superoxide dismutase 2, mitochondrial): marker via orthology, IEA based on Sod2 (Rno)
- Tacr1 (tachykinin receptor 1): implicated via orthology, IEA based on Tacr1 (Rno)
- Tlr5 (toll-like receptor 5): implicated via orthology, IEA based on TLR5 (Hsa)
- Tnf (tumor necrosis factor): marker via orthology, IEA based on Tnf (Rno)
- Tph2 (tryptophan hydroxylase 2): marker via orthology, IEA based on Tph2 (Rno)

Further genes annotated to more specific terms (23):
Aif1 Hif1a Cdk2 Vegfa Mki67 Nos2 Erbb4 Lcn2 Cxcl11 Mapk14 Csf2 Mtor Csf1 Cxcl1 Cdk6 Vcam1 Adrb2 Ccnd1 Erbb2 Nrg1 Gsr Crp Cxcl10

Disease: cystitis
A bladder disease that is characterized by inflammation of the bladder.
Identifier: DOID:1679
Synonyms: Cystitides
Parent terms: is a bladder disease
Child terms with annotated genes: hemorrhagic cystitis (1); acute cystitis (1); interstitial cystitis (22)
